# Astrocyte, Eye

Organism: Mus musculus
Source: CellMarker 2.0
Tissue: Eye
Condition: normal

Marker genes (2):
- Aqp4 (aquaporin 4): review (PMID 34487375)
- Gfap (glial fibrillary acidic protein): experiment (PMID 31775049); review (PMID 34487375)

Cell Ontology: CL:0000127
Papers: Cell-Type-Specific Complement Expression in the Healthy and Diseased Retina. Cell reports 2019 (PMID 31775049) | Single-cell transcriptomics of suprachiasmatic nuclei reveal a Prokineticin-driven circadian network. The EMBO journal 2021 (PMID 34487375)
